meiotic recombination checkpoint signaling
Nakaseomyces glabratus CBS 138, Gene Ontology annotations

A signaling process that contributes to a meiotic recombination checkpoint, that acts during late prophase I (pachytene) and prevents segregation of homologous chromosomes until recombination is completed, ensuring proper distribution of the genetic material to the gametes.

Identifier: GO:0051598
Synonyms: meiotic recombination checkpoint; pachytene checkpoint; signal transduction involved in meiotic recombination checkpoint
Parent terms: is a meiotic cell cycle checkpoint signaling; is a negative regulation of meiotic nuclear division
Aspect: biological process
Evidence codes: IEA electronic annotation

Genes annotated directly (2):
- CAGL0C00473g: acts upstream of or within, IEA
- CAGL0I09504g: acts upstream of or within, IEA
